Organism: Homo sapiens
Source: GTRD 20.06 (part 1 of 4)
Method: at least one ChIP-seq meta-cluster of the factor in the promoter, -1000 to +100 bp from the transcription start site

Bound genes (12907):
AC097724.1 ZNF428 CORO7-PAM16 DEGS1 N4BP2L2 RANBP9 AC010325.2 CYBA MRPS6 URM1 FAM86C1P OSGIN1 ZCCHC7 SVBP MYC PHTF1 ENSG00000231920 GBX1 RCN2 DGCR6L COPS8-DT ENSG00000233792 AC100839.2 ATP6V0C DHX8
BIRC5 TSEN15 C8orf58 AC068025.1 DKKL1 ENSG00000280161 MAML3 AL162386.2 RAB24 XRN2 ZNF267 DTWD1 CSKMT ING5 ENSG00000280028 PMAIP1 AC120498.9 TNPO1 RNU6-792P RTKN2 RBM14 STAU2 DNAAF10 ZNF771 APBA2
RAMP2-AS1 ENSG00000264443 RPL23AP82 SNX5 ENSG00000251322 RNH1 RUNDC3B H3C12 LOC107984948 STX3 MTMR11 ACAA2 HSPA14 AC104564.4 TMIGD3 ENSG00000267905 FNIP2 GALNT13 BSCL2 KCNJ2-AS1 PRR16 AC004982.1 EXT1 SYNRG MRPL55
AC003101.2 ZNF644 CRISPLD2 DIDO1 JPT1 BMI1 ATAD3A MYCL CCKBR CFAP58 DRC10 NKX2-1 JMJD4 MISFA TSPYL2 SENP8 MARCHF2 ZNF503 FAM86MP ETNK1-DT EIF3I ENSG00000232098 VRTN AL512791.1 LEF1
IL1R1 TAFA5 ANAPC4 BCAR1 POMK DOCK1 AC067930.1 FAXDC2 ENSG00000278922 CCHCR1 CX3CL1 LTBP3 STEAP2 KLHL11 RFNG HAGH SP7 RHOBTB2 OSMR MZF1 CD24 ADK CPSF3 MKRN2 ENSG00000271284
UBQLN1-AS1 ENSG00000261595 PLEKHA2 FUS DDX60 TSKU-AS1 WHR1 RIOX2 RPL9 ENSG00000221990 BHLHA15 ZSCAN22 POP5 AZIN2 ENSG00000267676 AC130456.1 TTC21B MVB12A PBRM1 SCAND1 LCA5L AC073655.1 ENSG00000275468 GPAM DIS3L-AS1
SNORA13 ENSG00000240934 POLR1C ROCK2 EPHX2 SEPTIN7 UHMK1 ARL8A FAM86JP HELLS UNC119 DCHS1 MFN2 CPEB2-DT UBTD1 HS3ST1 TTC23L-AS1 ENSG00000271355 UBE2N SCYL2P1 GAREM2 PTGER3 TNFRSF21 ENSG00000260493 ENSG00000234233
RANBP10 EVL AC017083.2 TEP1 KCNN1 ENSG00000229782 KLF6 PPM1L EED NCMAP C3orf18 TMEM266 CROCCP2 ENSG00000233850 ENSG00000258777 HOXA3 RAB39A NEK4P2 EFHB ENSG00000259164 ABCB4 RINL IL12RB2 NUFIP2 PLBD2
DECR2 ALK ENSG00000271119 TET1 POMGNT2 STK35 SNRPB CACTIN CTSV GJD3 ZIC1 ENSG00000178882 SURF1 GMPR2 AKIP1 SEC24B VOPP1 PDE7A ENTPD1 CST5 ENSG00000270982 EPHB3 GJA1 USP15 EIF4E2
AP3S1 TULP4 NCDN ZFAND5 DOT1L SLC9A6 GSS AFG2A SLC3A2 NUDT14 TTC39B CALD1 S100A2 MEIG1 ARHGAP4 RAB11FIP4 ZMIZ1-AS1 TSEN34 LIFR-AS1 SRSF4 LANCL1 KAZALD1-DT NPTX2 ZNF367 ADAMTS1
SLC37A4 S1PR2 CGGBP1 SNRPA1-DT ENSG00000230185 RNA5SP104 AC005786.2 IFT22 CCDC61 MTA3 DAPK3 MARVELD2 SMAD2 AL359710.1 RAD9A EPS15 PARD6A LRP11 PIK3CA GNG12 DMP1 RPL30 ECI2-DT AC009309.1 USP54
RNF213 AC022960.2 MIR3190 AGPS NT5C3B RASA1 FAM184A MIPOL1 BLVRA SIRAL2 SLC41A1 TPBGL CALB2 RPL27P7 TBC1D31 PCNP UBQLN2 OVCA2 EXOC2 ODAPH CASQ1 ATAD3B POFUT1 CRYM UBE2G1
AURKB PGBD2 MT-RNR1 GYS1 ATP6AP1-DT PODNL1 FGD5-AS1 MAST2 SIK2 PRKAB1 ENSG00000263096 TMEM9 CDK5RAP2 ATP5MC3 DOCK7-DT ENSG00000258881 ETS1 HOTAIR YBX3 RSPO4 LIG1 LOC105374780 CAPN12 NBEA AFP
SIGIRR ELAC2 DEPDC4 CABP1-DT AMZ2P1 ENSG00000279407 UHRF1 MT-TT SLC25A29 SUFU TMEM80 XRRA1 PXDC1 RNA5SP283 GTF2H5 FASN MKKS MBOAT2 BRD10 AC090360.1 PRSS47P CEP76 NR3C1 MNX1 HERPUD2
DCAF8 TLN1 UBE2L3 MND1 ARHGAP28 PANK4 ERO1B ZNF23 NECTIN3 IRGQ RSAD2 OGFR AC008735.1 LRRC8E PRKCI FKBP8 AC078846.1 AOPEP WDR91 ABCA1 GCN1 ENSG00000280717 HOXA6 PABPC1 EPB41L1
PCCB CPZ ADAM10 KANK4 SEC24D ENSG00000213888 TMEM44 LRP10 STRIP2 NEO1 NYAP1 ZFAND1 RNF8 TASOR MYDGF THAP3 NDUFS7 SLC44A2 SMAD7 TMEM70 CFAP90 SOWAHD RB1CC1 RPL13 RNF19A
GLYCTK RIC8A PKD1 PREX1 PCTP STX11 MARCHF9 GRK3-AS1 IMMP2L SPHK1 LTO1 TBC1D1 CYP4V2 TRAPPC10 AL513327.1 COL19A1 GPI AC104187.1 GZF1 TAF1A-AS1 BAIAP2-DT SPRY1 COL24A1 MGA SANBR
CD63 EGR3 PNMA2 CFAP97 LOC105372480 TMEM168 PNPLA7 SLC26A6 LINC01608 GRAMD4 ARHGEF2 PKN1 C16orf95-DT ENSG00000250644 SLC60A2-DT ENSG00000249495 AL161669.1 SAV1 CCN1 HSD17B2 COX15 APOA1 PSMD5 ENSG00000142539 SLC6A3
ENSG00000232240 ENSG00000267642 EGFR CRLS1 KCTD14 AKR7A2 API5 TSSK3 TTC13 ENSG00000232728 INTU STAB1 VPS51 USP49 SLC35D4 DNAH14 SPIN1 MIR152 TMBIM7P NOP53 AC007656.2 ENSG00000243024 LPP SLC16A7 STX18
EXTL3-AS1 ENSG00000261614 PSMD14 ENSG00000264589 CHMP2B MAFF ENSG00000272884 MSRB1 ITM2B RN7SL672P KCNH6 STOM ATXN7 RPL31 LOC107986277 WDR41 ENSG00000280233 MRM1 AMH MAP3K4 MLNR ARMH4 KIF21B CCDC148 ENSG00000267059
NUDT11 CALM3 MAPT FUBP3 MOB4 STAG3 GGN C19orf73 MTRFR MXD3 NOSIP MIR4754 SMAD3 TMEM167B WDR82 TMEM183A HAUS8 MINPP1 SLC20A2 CISD3 ENSG00000228293 ENSG00000224807 BCAM OSR2 ZKSCAN2-DT
ENSG00000259685 VEZT AC026202.2 CSNK1G1 GALNT4 SYPL1 ZC3H4 NKTR INSR AMT CDH1 RUSC2 GPR199P AGBL5 ALDH5A1 PNMT PRXL2C ENSG00000244668 SLC2A4RG LINC01315 FAM219A ENSG00000272617 KCNH1 BTNL9 ANAPC5
KLHDC7B LRRC23 SLAIN1 ENSG00000264920 LINC01227 ENSG00000273341 SPTBN4 DGCR5-1 STIM1 CPNE3 FDXR AL138995.1 TLE3 DIPK2A BCL9 TCF7L1 DRAP1 TMEM14C LRP5L HECTD4 DGAT2 PAFAH1B2 CATSPERG ENSG00000268364 LSAMP
EZH2 AK5 FOXF2 LINC02175 AKAP6 RAF1 SH3GLB2 RPPH1 SLC9D1 PLEKHB1 COA5 AC233992.3 TGIF2 WWC1 CAV1 BAMBI SLC17A1 KCNK6 RBM24 AC211476.2 RNY1P11 UBE2W KLHDC9 RRP7A SV2C
PTPDC1 PLD2 BMS1P4-AGAP5 ENSG00000224584 TMC7 RALGAPA2 FILIP1L RPL6P22 DAXX ENSG00000250061 ZNF524 LOC729998 TRAP1 ADD3 FKBP1B ATRN ENSG00000266865 ENSG00000258633 ILKAP HPS1 KCNH2 STXBP5-AS1 MRPS7 PPAT AL356364.1
SRRT LOC124906194 IDH3G FTO CCDC68 TRCR1 ZNF674 UBTF ENSG00000279446 VAMP8 BSG RAPGEF5 OBSCN TMC6 AC137735.1 PRKD2 CD200 PTGES3 ZFP36 DYNLL2-DT ACAP3 RNU6-635P AL450267.1 ASXL2 NR4A1
GTF2A1-AS1 AC125494.3 YIPF2 EIF5A2 AL020996.1 FAM110A ENSG00000260148 ZFAND2A-DT FANCD2 UQCR11 SLC6A9 CTNNBIP1 CCDC71L TAF15 CA10 TMEM221 TTC36-AS1 NAGPA FOXD3 CPS1 NPM1 ZFAND2A INPP4B ENSG00000276841 MDN1
ZNRF2 CCDC83 DHX15 MLST8 FRMD5 AC132872.1 BRME1 LOC124900313 ALKBH5 ELOB TMEM68 GNG4 RCAN2 DNAI1 BAIAP3 XPO7 TFAP2C DMAC2L GLCE WASHC2FP IGSF8 DNPH1 RAP2C LOC101928295 CYBC1
OSGEP ZMAT1 C3orf70 ENSG00000247735 ACP1 TENT5C-DT PRDM11 DDIT3 TREX2 IFNAR2 ZFAND2B ZNF444 TMEM181 CD99 PKD1P6 RHOC POU2F2 XPO4 GTF3C2-AS2 CNTROB CD58 STARD4 FARP2 ENSG00000277112 BAG6
EGFL7 ANKDD1B VAV1 HMOX1 NKD2 IL15RA ANKS1A FGF22 ZNF362 EDRF1 TM6SF2 MIR375 ANXA3 DPP8 GDI1 UBE2V2 PPFIBP1 SUSD1 TM9SF2 IQCE NAV2 BMF IRF2BP2 CHMP3 MYH10
KDM4B ACVR2B-AS1 ZBTB22 ENSG00000251461 SLC35H1 AC100778.2 SLC30A10 GDI2 GGA2 RBBP4 RANBP3-DT ONECUT2 NAA35 SNX13 MMP11 ZNF160 ERCC3 AC004839.2 DYNC1I1 ANKRD11 FER NABP2 UBE2O TIE1 NDOR1
ERRFI1 TM7SF3 DNASE1L2 UNC5A LOC101929470 DDX5 TNFRSF11A IQGAP2 NSUN2 STAT5A CTCFL C4orf36 HS3ST6 SCAF8 MIR1470 UTRN WDR33 CAP1 SRR ARHGDIA SEPTIN7-DT SF3B2 GATAD2B MTND5P2 BUD31
ENSG00000249330 SMAD5 ENSG00000279742 KCTD20 AC084018.2 UBAC1 SMPD2 GRHL1 STK11 CTXN1 AL132765.2 PROX1 CCT6B ENSG00000197182 ENSG00000279031 NBPF15 NOVA1 ICE2 LPIN1 RBM20 SLC25A21-AS1 PPP3CC EPM2A-DT ENSG00000280152 LSM6
NCOA7 GMFB MTMR4 DNAH2 CKS1B LINC01350 PCM1 CDC25C SLC2A5 CAPNS1 SFXN3 PEDS1-UBE2V1 GTPBP1 MRPL20 MIR6739 EFNB2 PANX1 NAAA BAZ1A-AS1 FOXA2 BMP2K-DT GK AMPD2 EVI5 LUC7L3
CLEC16A SSX2IP AC242426.2 ZDHHC2 AC068473.5 AL136164.4 PURA CHRNE MIR4733 RC3H2 LYPD5 NKAIN4 GSDMA CABLES1 AC106028.2 PLAAT5 CTSZ RIPOR1 PGK1 PMS2P4 ACTL6B SLC7A5 PLEKHO1 NOVA1-DT LHFPL6
STK11IP SSBP3P5 REPS2 NUDT6 SLC35D3 LAMP1 MSRB3 SELL MORF4L2 SLX9 WWOX PRKAA1 SEPTIN7P9 MIR3143 TMEM219 RHOT1 KCNH3 COL18A1 NRF1 NBEAL2 DESI2 ENTPD5 SUSD6 HR MYO9B
E2F2 DLGAP4-AS1 TPM2 FARP1 HDGFL3 ATP2A2 LINC01413 CDCA7 ERP29 RAN AC005725.1 FBLIM1 CATSPERD ANKRD40 CACNG6 TMEM217 H2AZ2-DT HSD3B7 AL592494.2 LINC01591 ENSG00000249240 BLNK AC026471.1 NAA50 RBMS3-AS1
RAB37 GDNF BICD1 CD160 C9orf163 CEP57 ENSG00000259132 PCK2 BTG4 HMGA2 PLXNA2 ENSG00000225513 ZNF276 PUF60 CARMIL2 SEC24A AL662791.1 LAMC3 ERCC4 PPL RGMB-AS1 LAMTOR2 VPS54 PDZD7 MATR3
ENSG00000278050 CORO1A GLUD1 HSD11B2 CPB2-AS1 ZNF593 ENSG00000258677 ENSG00000270419 WDR12 TRRAP ENSG00000248397 REEP4 LRP12 WEE2 P3H2-AS1 FAAP20 HEYL GAA TTC4 RNF157 BLOC1S6 ENSG00000249129 AC004771.4 RELA CSAD
MCF2L MIX23 OR6C2 CHADL CHLSN TNFRSF10A SYTL1 VMAC MIR3678 AC016738.1 CFL1 CEP43 DENND3-AS1 RARRES2 FABP1 CTBP1-DT DDX3X LINC02166 AVPR1B ENSG00000274760 AC079610.1 SHMT1 TERF2 LOC105374910 TRIM22
COL13A1 TAF3 CEP120 WTIP GRHPR PEG10 ENSG00000279673 DMPK TUBG2 NPHS1 ENSG00000181135 PCBD1 FAIM2 ENSG00000230555 DDR1 BLCAP LAD1 IRX3 ROCK1P1 BPNT2 DIRC3 AC003102.1 FAM161B MAP4K2 ENSG00000124593
RPS23 SERAC1 KDELR2 ANAPC1 PIP4P1 REM2 TCF7 RDH10 PCBP4 EEF1E1 PLXNA4 TRIM39 LEO1 ASCC1 IL18R1 ALKBH7 INHBE SPATA13 GPD2 FAM114A2 RAB2B ENSG00000280607 HAR1B MKLN1-AS ENSG00000272762
CDK6 SLC12A7 GFI1 AL157813.1 LOC124904154 RADX AL139424.1 SNU13 CTNNA2 ENSG00000235137 IL25 RASGRF2 IMPA2 MIGA2 STX4 ENSG00000280131 CD276 PAFAH2 CHAF1B IDH1 NACA EPB41L2 CENPT CMIP RNPEPL1
UBAC2 TSC2 JRK USP35 SYNGR3 VDAC1 FOXJ3 SCYL2 AL132857.1 MTF2 CPM NAMPT EML6 MYL5 GNE CDCA3 MMADHC ENSG00000254762 ENSG00000251396 SPECC1L-ADORA2A SRSF1 ITGB2 CCND2-AS1 PKD2 ENSG00000277444
SHISAL2A GYG1 EIF2B1 AC008429.3 LRRC59 WIPI1 SUPT6H TMSB4XP3 HS2ST1 ENSG00000229906 RGS20 LINC02777 KCNQ1 TOMM34 DUSP2 RNA5SP61 SP6 BCAT1 SEC23A-AS1 ENSG00000231470 BRCA2 HSP90AB1 CUL3 SPCS3 LOC100506224
ENSG00000213904 RBPMS HMMR NME3 PFN1 ATP6V1G1 MRGBP KLHL7 DNAJC13 SNORD48 RAMP1 FBXO7 ZNF8-ERVK3-1 GPR162 ENSG00000274150 DHRS4L2 POLR2J3-UPK3BL2 ABHD5 NAV3 SKA2 CENATAC TIPARP ZNF316 MIR3193 SAXO3
CCDC88B DCAF12 DLX2 MAN1A1 OGDH KCNQ4 ORMDL1 AC121338.2 MAP4K3-DT DARS1-AS1 ENSG00000251405 RAB1A ENSG00000253391 MYL11 SLC30A6-DT ENSG00000229761 VLDLR-AS1 KLC3 MRPS27 PTH2 PGAP1 TP53BP2 MIR3154 ENSG00000279583 CD164L2
ENSG00000226933 ENSG00000272525 STEAP2-AS1 PKD1P3 MIR6781 MAP4K1 FBXL20 MAP2K6 RGS13 LCIIAR SLC25A36 KLF5 ENSG00000272894 ENSG00000186493 ADRM1 ZEB1-AS1 SLC50A1 ATP2B3 CCZ1P1 ENSG00000271784 TCP1 ISM1 PAK1 ZNF300P1 MAN2A1
UGT1A1 MAP4K5 BRD3 THBS3 AL136172.1 ACTR5 GARS1 ENSG00000230910 LATS2 CAMTA2 CACNA1I BCL2L12 ZRANB3 SLC2A3 SERPINI1 MARCO CPSF2 ENSG00000231909 DYNLL1 THTPA SLC12A2-DT SLC5A9 CRIM1-DT ECPAS RNF103
PURG SMIM13 ZAP70 KAT6A MAPK13 LRRC9 ILF3 FOSL2 SLC22A5 AP2S1 ZNF628 GSE1 CRLF2 UBTD2 HBQ1 NOVA2 PRADC1 LRTM2 CLDN16 DOK1 ENSG00000225422 ENSG00000247317 GALR2 MIR9-3HG MITF
OPN3 MRPS2 ZFP69 LIN52 EFCAB5 MGAT5 ENSG00000275944 DOCK6 AC074099.1 HNMT HEXA ENSG00000255872 MIA2-AS1 ENSG00000283485 GATD1 ADGRF3 CDC7 DNAJB5-DT AC130343.2 NDUFV1 CPVL-AS2 PPTC7 CHP1 VAMP1 FKRP
IGFBP3 C11orf98 CNTN5 AC243585.2 RMI1 DENND2B PIH1D1 CYB561A3 PPP4R2 CSNK1E CEBPA-DT ENSG00000238266 AC142472.1 ENSG00000227671 ZNF24 LUZP1 ENSG00000203441 TMEM135 DDR2 RAET1K ENSG00000148362 PIAS4 NECAP2 AC114550.2 ENSG00000261553
SLC2A8 SNX18 CXADR AC007620.3 EIF3J-DT RN7SL51P AFTPH KRABD2 WDR20 SRPK2 LPCAT1 INPP5B DMAP1 CELF3 ENSG00000237004 RGS7 NOC4L COP1 RAB20 AC006449.6 RAP2B HDAC5 AKAP7 POMZP3 PVR
ENSG00000240790 TMEM203 ENSG00000244301 ENSG00000224043 SAP25 MIR7845 ELAC1 UBXN2B R3HCC1L CD81-AS1 RCC2P8 RPRM CLASP1 ASXL1 MRPL58 AC084809.1 SPINT2 REX1BD MTTP CKLF NADSYN1 WDR87 HECW1 CCDC86 RPL37P18
RICTOR SIVA1 ARFGAP1 RN7SL783P RPL10 GGA3 ASCC2 DMXL2 HMGB1 DUBR SLC67A1 CREB1 ENSG00000240006 XRN1 CEP83 CASC2 ANKRD20A5P LEPROTL1 AC092839.2 UGT2A1 BTNL12P TMEM150A GNAO1-DT AC009560.1 LSM12
PRELID1 LPAR1 AUTS2 GLTP DAPK1 MIR145 NPR2 EBAG9 SCAF1 AC007563.2 NPPC SEZ6L PRKRA MVK PSMC5 COMMD1 EXT2 GPCPD1 GALNT18 ENSG00000229386 PTPRN2 NPPB CREBL2 PGAP3 AC105935.1
AC087289.2 AC110769.1 RNVU1-31 DNAAF9 DNMT1 TMEM145 LOC105379224 HMCES HOMEZ PLAA LSM14B AL136309.4 LOC124904535 RERE ARTN AIRIM CBX8 SLC29A3 RNF217-AS1 WDR53 ENSG00000223935 POLE2 ACTG1 CEP63 NCKAP5
SYAP1 LOC101926964 NONO LIN54 VANGL2 DENND2D ENSG00000198211 MED9 SDK1-AS1 SPRED2 SELENON PIK3C2B NFKBIZ DCBLD1 NUP62 ENSG00000256028 AKAP1 PPM1A KLHL32 PELI3 DNMT3A OSBPL9 XXYLT1 HACL2 ENSG00000198948
XPO5 ADM PRPF40A ENTR1 NQO2 ZMYND15 CLP1 METRN AC009961.1 HPCAL1 KLHDC4 DAP AGO3 SLC1A6 IRF5 ENSG00000261487 AC008608.2 MYO5B SERPINH1 TBX4 KICS2 BMS1 CPT1B BCS1L B2M
ENSG00000230091 ZNF483 HAUS4 NXN WDR26 EEPD1 RHBDD1 PGAP6 HACL1 DRC11 PHOSPHO1 DDAH2 DLAT LDAH HOOK1 MGAT1 APBB1IP RASL11B MTCO2P33 TBC1D10B CCDC92B TG C6orf47 CYLD SLF2
RAPGEFL1 OVOL2 IMMT TRIM28 MIR499B CYP4F22 DAZAP2 SOX18 DVL1 SZRD1 TTLL12 VCF1 FLNA DHRS7B MC5R RIN2 SFT2D2 MOCS2 RASGRP2 BAIAP2L2 RNVU1-15 TRAPPC6B CCM2L PYGL MEX3A
IGHMBP2 SPMIP8 UBA52 KIZ PLAGL2 HUS1 S1PR5 GALNT10 ENSG00000260018 EPHA10 DENND6A-DT TMEM177 PRKCZ-DT BCL6 ATP6V0E2 ANKRD17 LRCH1 MIR3153 PLEKHN1 HOXB5 AFG3L1P CDT1 ENSG00000280331 PICART1 ZNF687
CCNF KTN1-AS1 TTLL5 ENSG00000278941 LHFPL5 TAF5L SDHAP1 FBXO25 P2RY2 ENSG00000260669 RASSF3-AS1 ENSG00000263146 AC099343.2 GPR17 GATAD2A AL590714.1 PPP1R3E ATP7A ZNF800 LHX6 GABPA WHRN AC023794.5 IQSEC3P3 UBE2F-SCLY
MIR6763 GRM4 MAP7D1 LONP1 AC008760.2 WFS1 VGF SPG21 FANK1 AGPS-DT SLC25A34 ZNF624 VRK1 AC008750.5 PSMD9 H1-6 BRF1 ENSG00000246250 CNBP CAPN13 IFFO2 TMEM187 HARBI1 LINC01970 CHCHD2
ADCY6-DT CACNB3 MYCBP2 ZBTB4 FAM177B CGB7 FBXO34-AS1 ZBTB38 GREB1 HNRNPM KIF22 CTPS1 TDRKH MAP2K2 ACSL6 TTI2 ENSG00000256825 RNA5SP273 ENSG00000255299 MTERF4 ATMIN OTULIN ZNF554 TCF19 ENSG00000279048
YLPM1 ENSG00000257319 OR6Y1 TINF2 MPPED2 FBXO24 AAAS FLVCR1-DT AC007881.3 PTPRD DYRK2 DNAJA1 CNP ENSG00000145979 CUL4A RNF44 NT5DC1 ZBTB25 AC078883.2 LINC01932 MIDEAS-AS1 C18orf32 MITD1 SERF2 MTND5P20
NDUFB9 ENSG00000269859 ANGPTL8 ATM TRIM37 FAM131B CNPY2 UBE2Q2P7 PDXP-DT METAP2 RAD51C SEC63 MCM6 VARS2 DELE1 RPL23A AC021016.3 PRR12 ZSWIM4 RHOD ZBTB20 RAPGEF3 ENSG00000224535 TMEM198 ENSG00000244211
TACC1 ARPC5 RNU5D-1 MROH6 ABCA4 SETDB1 AC013394.1 PCDHB2 GALNT16 EFNA1 SERPINE1 FECH AL645941.3 ZNF318 ITGA10 ZNF680 MED29 ENSG00000228175 KPTN DLGAP3 ENPP1 PPP2R5D SLC29A1 AC104985.2 AC007557.1
ENSG00000111850 GLS2 EDC4 NAB2 AL023806.1 ENSG00000233806 CHKB-CPT1B PACSIN3 MTHFD2L RSPO1 ENSG00000273345 AMZ2 DQX1 PDGFRA MIR4423 SNRPD3 AKAP17A HEXIM2 AC027682.6 PTEN GPRC5C CRYAB ENSG00000279692 RNA5SP407 PPM1D
RPS3AP7 COPZ2 THSD4 KCTD6 EDEM1 ENSG00000257135 BRMS1L KIF4A NAA60 MIR4322 TFB1M ENSG00000231328 CRTC3 UBXN6 MICAL2 SNX31 URGCP-MRPS24 ABHD17B PRR7 ENTPD6 SPESP1 ENSG00000251675 TMEM60 SRSF5 ACOT7
MDP1 PLOD3 LOC100287498 HPSE2 SOCS3 ADNP-AS1 USP44 NCAN C19orf38 LRIF1 ENSG00000149557 TSPAN32 MIR345 CRABP2 GHET1 FAM86EP ENSG00000176124 BMS1P4 CYBB EPCIP-AS1 COQ5 CREBZF SLC45A3 MPZL1 METTL21A
NAA30 MYL12B AL391422.2 ENSG00000275646 ARHGAP40 P4HA2 AKR1D1 CHN1 PRMT2 LINC00641 LINC02148 ARHGEF39 NFATC4 CNRIP1 CTCF PAK4 RAB10 CORO1B TXNRD2 LPCAT3 CTR9 PMF1-BGLAP ARF3 PCYT1A RAD23B
ZMYM5 EPO MYORG AC010745.3 DNAJC4 NFKBIL1 MAP3K13 MIR3187 FBXO33 GFOD1 CXXC4 PLGRKT TBC1D16 TGIF1 CHDH ZBTB34 NFKBID RASGEF1B UBE2Q2 ADAD2 ANKFY1 MPC1 AC016700.3 CCDC125 SUPT5H
FES ZNF3 FTCDNL1 PRXL2B DYNC1LI1 CRYZL1 SLC46A3 GLTPD2 BKGD SNHG10 SIRT5 ATG10 CACNA1D CLK4 ENSG00000280047 ENSG00000256948 NME4 SLC25A16 DYNC2I1 GLRX3 TMEM18 MEA1 MAN2B2 CHRDL2 CLCN3
GCH1 RNF11 SRCAP LRATD1 ABCC11 TMEM88 COPS5 SLC35E1 COX7CP4 ARHGAP5 TMEM41B SREBF1 ANP32E MRPL41 CAMLG CHD3 AC139149.1 NDUFS1 RNU6-2 APH1A SMIM7 ENSG00000276388 GOSR2 AL121906.1 FALEC
ENSG00000225407 FOLH1 ENSG00000226819 ACOXL-AS1 RPRD2 BIVM FBXO34 SNORD60 LRRC3-DT UBE2S PXYLP1 EXD1 FBXO44 ITGA7 LOC102724023 EFHD1 AC016027.1 NSMF ZNF57 BICDL1 CRYZL2P-SEC16B SPATA6L KIF9 WDR6 ENSG00000263917
CMTM7 AP4S1 LINC02202 ENSG00000271853 SMIM29 SLC6A16 PPP1R3G TPT1 RPS24 ENSG00000226945 ENSG00000141979 MPHOSPH8 SPC24 AMFR RCAN1 PTK6 RN7SL81P NIP7 VAMP3 EGILA ADAM19 HTATIP2 TRAPPC2L SCO2 NIPAL4
MPP3 CHST10 OPA3 TMEM169 FTH1 ENSG00000112541 GIPC1 BRD2 RDX HES1 AL138966.2 ENSG00000215154 MAP7-AS1 KLHL17 C1orf122 ATP6V1G2-DDX39B PUM2 NBPF19 ENSG00000225297 KDM7A LINC03235 NCK1-DT ENSG00000271576 FBXO48 AL359397.1
SPRYD7 CD36 CDKL5 AC005759.1 REV3L CRB3 RNF138 MAFTRR IL17RB BFSP2 PBX3 ALAD C20orf203 INTS6L-AS1 ADCK1 AC093788.1 PTH1R ENSG00000250692 DSG2 AC022613.2 ENSG00000223976 PRCP EFHC2 F2R ENSG00000181222
CYP2E1 RTL10 SGSM2 EPDR1 MAIP1 ENSG00000248101 ZNF697 ENSG00000255234 PITPNM2 ISY1 RASGRP1 GPAT3 MIR6892 GNAT2 NAP1L5 PIAS3 CTSB U47924.2 VPS4A RREB1 KLHL18 THPO ACVR2A SKIC8 RFESD
CAPG SETD2 C5orf47 CCDC7 CPNE7 ENSG00000204422 FRG1HP ULK4 TOMM22 NIPBL CDH23 TPI1 CTDP1-DT MIR6090 H3C10 BAG3 SPCS2 TM4SF1 PPP2R5CP TKFC ENSG00000233203 SMDT1 ENSG00000280530 KCTD21 POU4F2
GTPBP4 AC135178.4 AC110285.5 ZFX-AS1 SCP2 OXCT1 SREBF2 ARPC1B SGPL1 HSDL1 ERLEC1 ENOSF1 TAF1D MSH3 TMEM147 NOTCH1 TTLL1 SLCO2A1 SNTG2 CPSF6 RAB43 SMIM19 TCAM1P B4GALT7 DECR1
FADD KRABD3 ZMYND8 NDUFAB1 GUCD1 TOMM6 PAWR DACH1 WASL ENSG00000254111 OTX2-AS1 GTF2E2 WDR27 ING3 SMARCD2 PRICKLE2 AC092720.1 SRD5A3-AS1 H4C2 F3 NDFIP1 CAMK2N2 NRSN2-AS1 PRKD3 TAF1B
ATP2B1-AS1 GS1-204I12.4 AC016396.1 LEMD2 IL15 KRT80 ISG20 NES TXNRD3 HIF1A-AS3 SIX2 INPPL1 EFR3A PSMG3-AS1 ZCCHC8 PPAN-P2RY11 TMEM79 LINC02425 AC008278.1 LAMA2 MRPL21 SEC61A1 TCEA2 LONRF3 ENSG00000255236
SEMA3B RHBDD3 AP000640.1 AL033381.1 ZNF252P-AS1 CEBPA REXO5 TMEM229B H2AX OAF KMT2E PHF23 ENSG00000241134 PLSCR1 BTBD1 SHF AC005082.1 TGFA BCAS4 PEX6 RASGRF1 ZNF285 MRPL11 FAM193A LIMA1
NUCB2 NCAM2 NPAS2 MIR378A TNFAIP1 SPAST PSD4 NFATC2 AJM1 STK3 KMT5B PLEKHA4 ENSG00000283554 DYNC1LI2-DT MZT2A SHPK RTTN RIPPLY2 THUMPD1 ZC3H15 PPP6R1 DENND10 LTB4R2 TMED1 CAPZA1
FAAH TMEM126A INVS MYLK AL096828.2 TANC1 ERLIN1 VPS13B FSTL3 PRRT3-AS1 AC134772.1 PIK3C2A LAMA5 AC083880.1 ANKRD53 GPR137B RNF4 LONRF1 RNU6-1019P FRZB ENSG00000226435 CTSH SUPT4H1 FAM78B CDC45
PDPR MYO18A NELL1 RPL36AL MTRES1 SRSF2 ENSG00000253552 RPTOR TM9SF1 ENSG00000213160 CEP55 TOR3A MIR17HG CCDC110 SMARCD1 SCNN1G ZZZ3 DDX59 MAP3K8 SNX32 ZNF782 AC074212.1 CFAP46 PSMC6P2 ACBD3
ENSG00000255182 RGS4 CIB1 UAP1L1 TECPR2 PYM1 AC110285.6 PLD1 PATL1 PLCG1-AS1 SCNN1D HSD17B1-AS1 GRPEL2 SUV39H1 EFL1 TNFRSF4 APH1B AKR1B1 SPATS2L LINC02288 LOC124903670 TMEM17 SUMO3 NFAT5 HOXD9
MAST1 WDR83 HADH CEND1 ENSG00000282897 TSSC2 ENSG00000274259 MBTPS1 PRKCD PCYOX1L SLC9A2 SMIM15P2 LRRC42 TMEM97 LYST MTMR14 AL023803.3 UBALD1 SHPRH ENSG00000248278 NRCAM ARMC10 ANKRD13D NCBP3 PAXIP1-DT
TIMM50 PRELID2 ZNF609 DCAF4 ATP13A3 TFDP2 ADAM33 TDRP ENSG00000232627 AC098828.2 TMCO1 GABPB1 L3MBTL1 AC104472.1 CSNK1D KIF21A ZDHHC5 PRELID3B TMEM186 AL110503.1 LRRC8A CDH22 UBFD1 NEK4 IL6ST
CYTH1 AL139327.2 ART5 VAPA RPL21P7 JAKMIP1-DT ENSG00000260526 ARIH1 ZDHHC8BP NRDE2 EEF1A2 ZDHHC3 COL5A1 CNEP1R1 JMY JDP2 ZNF250 SFSWAP NDUFB10 KCNQ3 NMRK1 GCDH NUDT17 USP19 CSTB
BCKDHB ATP6V0D1-DT GOLGA1 ENSG00000261067 OLA1 MYO15B SLC66A3 SSR4P1 AC010336.2 TMEM216 NBPF1 C1QTNF12 GLT8D1 MYOZ3 MED12L MAPDA EPS8L2 TMEM50A ZNF25-DT AC005342.1 DHX34 SOX8 CRYBG2 LINC00957 RBM4B
ENSG00000225981 RHBDF2 ENSG00000279283 AC012615.1 AC092807.2 URGCP LOC100287243 NYX AC020656.2 AL731577.2 NPNT ABRACL TMEM140 ENSG00000244879 ZGPAT SPPL2A ENSG00000259424 CEP126 ZNF451 HS3ST3A1 SLC38A4-AS1 ZNF674-AS1 SLC25A35 MRPL57 VEGFA
LOC100996437 PDXDC2P-NPIPB14P EEFSEC CHGB ZNF672 ENSG00000278144 DMTF1-AS1 MEG3 RAB11FIP3 R3HDML-AS1 ENSG00000215067 USP32 ITIH5 ZHX3 PIK3CB MGAT4B NOP9 HOXA9 UFSP1 PPHLN1 OXR1 NIFK-AS1 ENSG00000270713 NXPH2 POFUT2
ENDOV PLTP CFAP91 SLC43A3 KIAA0319 ZNF436-AS1 DPP3 APC2 AC022447.3 NEGR1 FSHR ENSG00000267002 ENSG00000234571 MTND5P11 ENSG00000261431 CBX3 LOC124904642 MIMS2 PLAG1 ZNF594 UBE3C MIDEAS AL354984.2 SUGP1 EMBP1
ZBTB35 UTS2B CU104787.1 PPP1R14C ENSG00000267552 NKIRAS1 MIR3682 ATXN7L2 TMCC1-DT PNKP HOXB2 GALK1 BX323046.1 OR2W1 RHNO1 GFOD3P TEAD1 MMP19 GAPDH AUNIP DCUN1D4 RNA5SP470 DGKE PDZK1P1 RUFY3
CFAP119 AL513285.1 HCRTR1 ENSG00000227589 AC083843.2 AC027601.3 OTUD5 AP003119.3 ZYX RNF130 RPL26L1-AS1 CCDC17 EIF5A PLEKHA1 KRT27 HDAC4-AS1 ENSG00000255444 PHYH PHGDH NR1H2 BORCS8 AC008440.3 NPHP1 CCDC77 GPR37
LINC02223 SLC12A9 BCAT2 KPNA4 DNAH5 CTNNA1-AS1 NUP98 AL031848.2 YWHAB NAXE ENSG00000241990 LRIG1 ENSG00000234821 DLG1 HDHD2 RAPGEF2 SH3BP4 NMUR1 BICD2 RBM28 LOC124903852 UBIAD1 LINC01258 AC006946.2 PTPRT
AC020931.1 ARFIP1 MRAP2 MYL6 SYNE1 AP4M1 PACS1 HMGN1 RHOT2 GID4 YIF1A TUBGCP3 OPTN KRI1 MBOAT7 DCHS2 PHC3 ENSG00000233058 ZNF2 SIAH1 BRD3OS SRRM2-AS1 ABCA8 NOS1AP SLC5A7
MIR149 VAX2 PIK3R1 JAK3 PDZD11 DENND2A TRERF1 CAND2 AVIL AC005486.1 AP3D1 PDGFRB PGM5 MIR199A2 ENSG00000270705 DDX11L5 SMIM14 ENSG00000203706 METTL23 SERGEF ENSG00000265008 SNORA48 RASSF1 SH2B3 GPR39
METTL22 SYT6 IP6K1 PPM1K-DT DUSP9 RASSF10 PIGM TM2D1 MTFMT STX10 SDC1 ENSG00000254670 AP005136.3 ETFA C11orf91 KLF13 AC010997.3 ZNF319 CEP68 WNK4 PDIK1L USP4 TRAV38-2DV8 MUL1 MT1G
ITGAEP1 PSMC4 INHBC CUTC NEFL CIDECP1 AL355990.2 HNRNPH3 ENSG00000266282 ZNF574 ENSG00000253390 LAP3 ZFHX2 EEIG2 ALDH1L2 DLL3 ECRG4 AC243829.1 B4GALT3 MIR4783 FEV TIMCC ZFHX4 PRDM10 KHK
L3MBTL4-AS1 C16orf95 PAQR4 SEPSECS SLC26A11 DDX23 ENSG00000267475 USP27X-DT SPATA18 ID2 AC010336.1 MPRIP ZNF784 CMTR2 LINC00327 SP8 HNRNPU CORO2B LOC101927993 SCN5A DLST HPS3 GNS GRK3 GMPPB
CIMIP6 KEAP1 PCYT2 DLK2 MT-TP IFI27L2 TAF6L ABCA10 MAP1LC3B PAICS SLC20A1 ENSG00000274709 H2AZ1 TANGO6 ENSG00000242683 ACSS1 DCAF5 C8orf76 ENSG00000237980 ATP4A RNA5-8SP2 RNU6-1274P ENSG00000254309 SYP ZNF384
MATN1-AS1 PKP2 LINC01779 MTCL2 NCBP2 ENSG00000239911 ANO3 FAABTP SLC41A3-AS1 PKMYT1 GLYR1 MIR4492 IL6R ORMDL3 MAB21L4 TNS3 FST SMCO4 MCM4 RNASEK-C17orf49 POLR3E PPM1K CSRP1 RIPK4 ZNF653
SKIDA1 MESD NELFB CAB39L LGALS12 TRABD-AS1 SEL1L3 TTC3 SEMA7A MSL2 SNORA63 WBP1 POLE ENSG00000156273 ENSG00000253603 ENSG00000279576 FAM50A PRMT1 WDHD1 ENSG00000262920 ENSG00000224758 TCAF1 ZNF10 ADORA1 TUBGCP4
FOXJ1 LOC124903750 ATXN10 AC120024.1 ABL1 RSAD1 LOH12CR2 ENSG00000280132 ZNF768 AC087301.1 PFKFB3-AS1 CLSTN3 TMEM184A MAPK15 GAK MANBAL STK4-DT DRC8 ENSG00000260081 LDHB RHBG CTSC UBE2A YJEFN3 STAC
LOC124907725 ZNF606 TUG1 ACTR6 AC068580.1 TUT7 ZC2HC1C BIRC2 METRNL ZNF280D DR1 TWNK AL359878.1 LINC00410 LOC101927661 RILP LOC100419293 UPP2 ENSG00000258017 NT5DC3 TMEM91 SP3 NCAPH DLX4 CERT1
HNRNPR TRPM4 ENSG00000257252 AGBL2 PXN HM13-AS1 RNA5SP174 ANKRD19P ENSG00000273015 METTL17 AC133552.5 HMBOX1 RIMS2 UCK2 LINC00886 AC069120.1 AL583722.2 ALOX5 APOLD1 ZNF358 SYNDIG1L PJVK ENSG00000226767 ABLIM2 ENSG00000151327
WASF1 RAB4A PSMC1P6 CEP83-DT VPS18 RPL7L1 PEX3 ENSG00000256742 ENSG00000140650 TTBK2 RIPK1 PLEKHA3 YPEL2 SNX25 HMGN4 FIZ1 CLDND1 ARID3C ARX FBXO41 FBXW4P1 ENSG00000249249 HPGD H2BC7 SLC22A4
UBE2J1 ZDBF2 ENSG00000224032 AC135050.5 MED6 MIR193A COASY ENSG00000238151 DLL4 CCAR2 TTYH1 POLE4 RCN3 SCARB1 ESAM LOC124903413 RPL35P6 PPP1R1C RNASE10 BTRC CLPSL2 PLCB2 TXNIP FASTKD3 CHD5
ADNP LIME1 CACUL1 RELN CTNNBL1 DNAJC27-AS1 SNCB IGFLR1 NUS1 FBXO42 TSPOAP1-AS1 ZNF629 AC069185.1 COA6 PRKAG2 AC091133.3 MUTYH DOCK11 MEF2A GRB14 PCGF5 NTNG2 GGCTP1 ENSG00000250448 KANK1
DESI1 ANXA11 ARF4 DDX39A ENSG00000270382 PNPLA8 SNAI3-AS1 NUDT16L1 LSM10 ENSG00000244560 TIRAP S100PBP TAF4 KCNC4-DT GALT ODR4 LINC00629 MLF2 USP10 RNF182 SLC29A2 ENSG00000260927 UBR3 GNB1-DT PYGO2
MIGA1 NELFCD ATF1 PDCL3 ENSG00000237436 ADGRA2 CRIP1P3 TAL1 TUBB2B MIR933 FAM174B C17orf67 ZCCHC24 BZW1-AS1 PHOSPHO2 ENSG00000225880 C17orf113 ZFP82 MMP26 UBE2H HABP4 SPATA2 UBR7 SCRT1 SUPT3H
USP46 DLC1 ENSG00000228014 PPFIA1 RPL23AP79 CABIN1 AP003068.3 TXNDC16 LMF2 TCF25 AKTIP EPC1 NEDD9 ARHGEF7-AS2 BCL7B RNF146 AC015802.4 EVA1A CYP1A1 ATP11B SYF2P1 SNAP25 ENSG00000280571 ENSG00000177337 PNKD
CCDC42 KANSL1-AS1 PRKAR1A ENSG00000004866 TCIRG1 CSTF3 NAGA PISD VSIG10L VPS9D1-AS1 ENSG00000233995 AC007405.2 TEN1-CDK3 LINC03100 PSTK ENSG00000283563 EEF2K HSPA5-DT MIR25 AC023389.1 RAD23A RPP38 MIR34B SAMD3 RN7SL832P
NAGK ITGA1 CCNL1 HNRNPC LOC105374796 ENSG00000261190 KPNB1 STIM2-AS1 NUDT12 PTPN23 ENSG00000230866 DTNBP1 SLCO3A1 HNRNPCP9 RPL22 NMRK2 SNORA50C DCTN6-DT FBXL18 AC064801.1 SERTAD3-AS1 MET KRTCAP3 TEKT2 ENSG00000277460
AL161729.1 GAPVD1 AC245052.1 ARHGAP21 SET RAB5B IRAK2 HSF4 UBE3D DNAJB6 ZER1 GRIN3B ACP7 OR51A9P NRSN2 LRRD1 USB1 PAXIP1 MYL12A PDLIM1 CEP112 HEG1 BACC1 LRRC1 OTX1
FAM120AOS LONP2 ENSG00000255050 RTRAF NUDCD2 SYNE3-AS1 IPO4 ENSG00000259319 AL008635.1 GLI4 AC084125.1 PSMF1 FLT4 VDAC3 ENSG00000239523 EIF1B GRIK5 ZNF385D AL158151.3 RFX7 AC090164.2 RING1 GAS2 HSBP1 HECTD2
PLA2G4E SATB2 TANK CUL2 FBRS FLNB PER1 PRDX4 FHL1P1 RF02164 ENSG00000228816 CFL2 SPTAN1 HRH3 BICRAL RPL26L1 NAGPA-AS1 RNASET2 UGCG HDHD5-AS1 CBR3-AS1 FGF19 PHYKPL SH3PXD2B ZNF280B
C1GALT1C1 PLEKHM2 UGGT1 ANG CLDN23 EMP2 CNGA1 TRADD RASL11A ZNF341-AS1 AC135895.1 DOLK GOLPH3 RHOQ LDLR AC100793.2 PRKAG1 TVP23C DTX3L IQSEC2 CSE1L NXNL2 PPP1R12A PWWP3A QNG1
ENTPD3-AS1 DUOX1 ZNF598 ABITRAM AL031665.2 PSIP1 NUP43 PIGZ ENSG00000235910 MAPT-IT1 KIAA0753 STX16 SYT17 AL035420.1 ENSG00000225521 OR2B4P TNFRSF25 ZIC4 ZNF529-AS1 SNORD118 VSNL1 FAM110B ENSG00000248092 CYP27B1 ADCK5
TGM2 ENSG00000279816 AL354892.1 PRPSAP2 RCC1 FKBP2 PPP2R2C HMGB3 TSC22D1-AS1 ARHGEF17-AS1 AC104695.4 SUV39H2 ABCF2 ZNF263 MN1 GAL3ST1 Y_RNA TMA16 LOC124904687 ZSWIM5 KRTAP5-AS1 EIF2AK3-DT LOXL1-AS1 MBOAT1 ENSG00000276670
ENSG00000237517 SCFD1 TMED9 ENSG00000253618 C22orf46P SLC7A6 SLC71A1 AKT3 SNRPD1 RHOH AC010504.1 AC016773.1 APP ENSG00000272172 RNA5SP116 AL390294.1 AC079790.1 CTU2 GTPBP3 AC134043.2 MTMR2 IQCH-AS1 SNAP47 TTLL6 ZFPM1
NR4A3 RPL8 FOXO1B RTBDN-AS1 EHMT2 EIF4BP4 TWSG1 CDCA8 UBXN7 RSPH1 ALMS1 ENSG00000259461 COX20 DCPH1 AC021491.4 NFE2L3 RHOG XPC MYO9A RTEL1 SIGLEC15 SPART ENSG00000245904 ZNF804A ENSG00000238290
ENSG00000258569 LAMC1 DPY19L3-DT PLEKHH3 FGF11 BOK ENSG00000260742 TUSC2 RABL6 ZNF333 MACF1 TNFRSF10A-DT NEDD4 RNF115 LOC101929536 LINC02506 LBX2 CEBPB-AS1 ZNF423 ENSG00000231653 PMF1 SLC17A9 GON4L DMD AP3M2
POMGNT1 C20orf204 COL9A1 ENSG00000254635 RNF24 IGSF1 DLX6 GABARAPL2 AC026191.1 LINC02709 MELK COSMOC TINAGL1 ENSG00000219669 AC137834.2 OGG1 DENND1B SLC7A8 ENSG00000260537 LSM11 ZNF621 USP38-DT MTA3P1 SCARNA16 LOC107984643
FAM153CP SNORD58B NXT2 RNA5SP155 PTGIS ENSG00000269032 RN7SL2 SBNO1 TMEM63B AC015813.4 LRRC37A3 ACACB EPHA5-AS1 CDH24 ENSG00000279930 FBXO6 STARD13-AS ANKRD17-DT HEY2 IL17RC TUBA4A ENSG00000259280 LINC01770 AC008763.1 PDE2A-AS1
MRTFB CCNE1 AL161668.1 C2orf92 ARID3A AC243547.2 GRK4 RUMY2 TSR3 TMEM65 ENSG00000256030 CAPS2 ENSG00000234636 TSPAN9 FAM20B OTUD4 LRRC45 CALR AC012485.1 AP2A2 ENSG00000243766 HDAC11 ETV3 AL109923.1 DEPDC1B

Factor: HNRNPK (heterogeneous nuclear ribonucleoprotein K)
